Disease: middle cerebral artery infarction
Species: Rattus norvegicus
Database: Alliance of Genome Resources disease annotations
Description: NECROSIS occurring in the MIDDLE CEREBRAL ARTERY distribution system which brings blood to the entire lateral aspects of each CEREBRAL HEMISPHERE. Clinical signs include impaired cognition; APHASIA; AGRAPHIA; weak and numbness in the face and arms, contralaterally or bilaterally depending on the infarction.
Identifier: DOID:3525
Synonyms: cerebral infarction, middle cerebral artery; Left Middle Cerebral Artery Infarction; MCA Infarction; MCAO; Middle Cerebral Artery Circulation Infarction; Middle Cerebral Artery Embolic Infarction
Parent terms: is a cerebral infarction; is a cerebral arterial disease
Evidence codes: IAGP association of genotype and phenotype; IDA direct assay; IEA electronic annotation; IEP expression pattern; IMP mutant phenotype

Associated genes (153):
- Irf4: marker, IEP PMID:25652434
- Apoe (apolipoprotein E): implicated, IDA PMID:19623195
- Htra2: marker, IEP PMID:16978742
- Fadd: marker, IEP PMID:23378241
- Prkcg: marker via orthology, IEA based on PRKCG (Hsa)
- Cldn5: marker, IEP PMID:24842554
- Park7: implicated via orthology, IEA based on PARK7 (Hsa)
- Rpl28 (ribosomal protein L28): marker, IEP PMID:16805800
- Mir140: marker, IEP PMID:27035554
- F12: implicated via orthology, IEA based on F12 (Hsa)
- Agt: marker, IEP PMID:24090950
- Il4: marker, IEP PMID:23028794
- Gap43: marker, IEP PMID:30531687
- Crtc1: marker, IEP PMID:20417695
- Ncam1: implicated via orthology, IEA based on NCAM1 (Hsa) | implicated, IMP PMID:29497380
- Il5: marker, IEP PMID:23028794
- Egr2: marker, IEP PMID:22645329
- Serpine1: marker, IEP PMID:14512838
- Ager: marker, IEP PMID:24211797
- Bnip3l: marker, IEP PMID:21029239; IEP PMID:15902200
- Ephb2: marker, IEP PMID:16321245
- Ghrl: implicated, IDA PMID:19352052
- C3: marker, IEP PMID:22103620
- Aifm1: marker, IEP PMID:15181376
- Bcl2: marker, IEP PMID:23143152
- Mapk3: implicated, IDA PMID:27152455; IDA PMID:35218623
- Hvcn1: implicated, IMP PMID:31250553; IMP (Hvcn1<em2Mcwi>) PMID:31250553
- Lig3: marker, IEP PMID:17412650
- Parp1: implicated, IDA PMID:25882840 | marker, IEP PMID:23143152
- Hp: marker, IEP PMID:22103620
- Grin3a: marker, IEP PMID:24141895 | implicated, IDA PMID:30072177
- Camk2a: marker, IEP PMID:14688616
- Ngf: implicated, IMP PMID:29409115
- Hif1a: implicated, IDA PMID:21029239
- Hdac9: marker, IEP PMID:23480850
- Gch1: marker, IEP PMID:24956890
- Mir107: marker, IEP PMID:26294080
- Dicer1: marker, IEP PMID:26294080
- Mapk1: implicated, IDA PMID:27152455; IDA PMID:35218623
- Ercc6 (ERCC excision repair 6, chromatin remodeling factor): marker, IEP PMID:9974119
- Tnf: marker, IEP PMID:24916922; IEP PMID:29498696; IEP PMID:35322553 | implicated, IMP PMID:15647744
- Ace: implicated, IMP PMID:24471927
- Epcam: marker, IEP PMID:15950761
- Creb1: implicated, IDA PMID:35218623
- Hdac4: marker, IEP PMID:23480850
- Slc2a1: marker, IEP PMID:9419067
- Smo: implicated, IMP PMID:23499832; IMP PMID:23696546
- Ak1: marker, IEP PMID:16468349
- Grin3b (glutamate ionotropic receptor NMDA type subunit 3B): marker, IEP PMID:30072177
- Crp: implicated via orthology, IEA based on CRP (Hsa)
- Crh: marker, IEP PMID:21741032
- Upp1: marker, IEP PMID:18457515
- Fgf2: marker, IEP PMID:30531687
- Bdnf: marker, IEP PMID:20417695; IEP PMID:35218623; IEP PMID:28202057; 1 more
- Gdnf: implicated, IMP PMID:29497380; IDA PMID:20468049 | marker, IEP PMID:21347705; IEP PMID:28202057
- Serpinf1: implicated, IDA PMID:22714093
- Grin2a: marker, IEP PMID:30072177
- Th: marker, IEP PMID:21366664
- Tlr2: marker, IEP PMID:20859668; IEP PMID:24723245
- Hmgb1: marker, IEP PMID:23480850
- Il13: marker, IEP PMID:23028794
- Nos2: marker, IEP PMID:21959178
- Mir29b1: implicated, IMP PMID:35322553
- Aqp4: marker, IEP PMID:20815926 | implicated, IMP PMID:33127515
- Il1rn: implicated via orthology, IEA based on IL1RN (Hsa)
- Slc9a1: implicated, IMP PMID:31250553
- Arc: marker, IEP PMID:22645329
- Calca: marker, IEP PMID:30531687
- Nqo1: marker, IEP PMID:25069640; IEP PMID:21120604
- Has2: marker, IEP PMID:11283406
- Runx1: implicated, IAGP PMID:24672479
- Dynll1: marker, IEP PMID:9522364
- Mt3: marker, IEP PMID:8869568
- Nfe2l2: implicated, IDA PMID:24466583; IDA PMID:23880501
- Bax: marker, IEP PMID:23143152
- Hspa4: implicated, IMP PMID:17473852
- Ace2: marker, IEP PMID:24090950
- Nfkbia: marker, IEP PMID:21122797
- Nampt: implicated, IMP PMID:28495827
- Ngfr: implicated, IDA PMID:22678884
- Casp3 (caspase 3): marker, IEP PMID:23143152; IEP PMID:26868427 | implicated, IDA PMID:21891976
- Epn1: marker, IEP PMID:19240038
- Ap2b1: marker, IEP PMID:19240038
- Sod1: implicated, IDA PMID:22001340 | marker, IEP PMID:22133807
- Tlr4: marker, IEP PMID:20859668; IEP PMID:24723245
- Shh: implicated via orthology, IEA based on SHH (Hsa)
- Slc1a2: marker, IEP PMID:20423712
- Pdgfrb: implicated, IDA PMID:16917016
- Apaf1: marker, IEP PMID:24012531
- Casp6: marker, IEP PMID:26868427
- Grin2b: marker, IEP PMID:30072177
- Becn1: implicated, IMP PMID:22108007
- Mtor: marker, IEP PMID:24583056; IEP PMID:23777415 | implicated, IDA PMID:21185267
- Egr4: marker, IEP PMID:22645329
- Trem1: implicated, IDA PMID:32736673
- Grpel1: marker, IEP PMID:12505684
- Csf3: implicated via orthology, IEA based on CSF3 (Hsa) | marker, IEP PMID:15530654
- Il6: marker, IEP PMID:29498696
- Egr1: marker, IEP PMID:22645329
- Kcnn4: implicated, IMP PMID:21750563; IMP PMID:25477223
- Snap91: marker, IEP PMID:19240038
- Plat: marker, IEP PMID:14512838
- Ogg1: marker, IEP PMID:17920569
- Tnfrsf1a: implicated, IMP PMID:15647744
- Casp9: marker, IEP PMID:26868427
- Mmp9: marker, IEP PMID:24842554
- Alb: implicated via orthology, IEA based on ALB (Hsa)
- Rgma: implicated, IMP PMID:23275173 | marker, IEP PMID:21840379
- Pawr: marker, IEP PMID:19352052
- Cyp2e1 (cytochrome P450, family 2, subfamily e, polypeptide 1): marker, IEP PMID:23002367
- Ntrk2: implicated, IDA PMID:30981830 | marker, IEP PMID:31927682; IEP PMID:32992173
- Cxcl10 (C-X-C motif chemokine ligand 10): implicated via orthology, IEA based on CXCL10 (Hsa)
- Bad: implicated, IDA PMID:22200499; IDA PMID:21891976
- Ghsr: implicated, IMP PMID:19352052
- Nod2: marker, IEP PMID:24842554
- H19: marker, IEP PMID:28203482 | implicated, IMP PMID:31170091; IMP PMID:35322553
- Bcan (brevican): marker, IEP PMID:15869933
- C1qtnf6: marker, IEP PMID:35322553
- Xrcc1: marker, IEP PMID:17412650
- Slc12a2: marker via orthology, IEA based on SLC12A2 (Hsa) | implicated, IMP PMID:12535773
- Cd86: marker, IEP PMID:19053043
- Hamp: marker, IEP PMID:21957487
- S100b: marker, IEP PMID:23595285
- Epo: implicated via orthology, IEA based on EPO (Hsa)
- Ptprz1: marker, IEP PMID:15869933
- Nox1: marker, IEP PMID:30816157
- Ireb2: marker, IEP PMID:39252618
- Nae1: marker, IEP PMID:21386696
- Nrg1: implicated via orthology, IEA based on NRG1 (Hsa)
- Vegfa: implicated, IMP PMID:29497380 | marker, IEP PMID:27035554; IEP PMID:30531687
- Polb (DNA polymerase beta): marker, IEP PMID:17412650
- Grin1: marker, IEP PMID:26674869; IEP PMID:30072177
- Hdac5: marker, IEP PMID:23480850
- Sirt1: implicated, IMP PMID:23600725
- Dnmt3a: implicated, IMP PMID:23516428
- Gapdh: implicated, IDA PMID:25882840
- Glul: marker, IEP PMID:23595285; IEP PMID:24518488; IEP PMID:26024074; 1 more
- Tgfb1: marker, IEP PMID:31409163
- Pdgfra (platelet derived growth factor receptor alpha): implicated, IDA PMID:16917016
- Il1b: marker, IEP PMID:35322553; IEP PMID:23028794; IEP PMID:24916922; 1 more
- Eif2s1: implicated, IMP PMID:19763736; IDA PMID:23669639
- Cxcr3: marker, IEP PMID:10825390
- Bnip3: marker, IEP PMID:17379825
- Slpi: marker, IEP PMID:14500739
- App: marker, IEP PMID:28963051
- Mag: implicated, IMP PMID:15678116
- Abcc8: implicated, IMP PMID:24602692; IMP PMID:23149556
- Rbfox3: marker, IEP PMID:30531687
- Gsk3b: implicated, IDA PMID:28440874
- Elane: implicated, IMP PMID:10700596
- Mir210: marker, IEP PMID:34337881
- Hmox1: implicated via orthology, IEA based on HMOX1 (Hsa) | marker, IEP PMID:24252362 | implicated, IDA PMID:23870531
- Mapt: implicated, IDA PMID:25903928 | marker, IEP PMID:28886009
